CHMP2A (Homo sapiens): relations recorded in curated interaction databases

CHMP2A interacts with ALDH9A1 (BioGRID) [PMID 35831314]; ATP6AP2 (IntAct/BioGRID) [PMID 26496610]; BCO1 (BioGRID) [PMID 33961781]; BTF3 (BioGRID) [PMID 33644029]; CCDC83 (IntAct/BioGRID) [PMID 28514442]; CDV3 (BioGRID) [PMID 26344197]; CGAS (BioGRID) [PMID 30471916]; CHMP1A (BioGRID) [PMID 35831314]; CHMP1B (BioGRID) [PMID 35831314]; CHMP2B (BioGRID) [PMID 26344197, 35831314]; CHMP3 (IntAct/DIP/BioGRID/HPRD) [PMID 16730941, 17159328, 19525971, 23051622, 35831314]; CHMP4A (BioGRID) [PMID 35831314]; CHMP4B (IntAct/BioGRID) [PMID 23051622, 26040713, 26496610, 35831314]; CHMP4C (BioGRID) [PMID 35831314]; CHMP5 (IntAct/BioGRID) [PMID 28514442, 33961781, 35831314]; CINP (BioGRID) [PMID 33961781]; CLDN3 (BioGRID) [PMID 33961781]; CLTA (BioGRID) [PMID 35271311]; CLTB (BioGRID) [PMID 35271311]; CSTF2 (BioGRID) [PMID 26344197]; DARS1 (BioGRID) [PMID 35831314]; DDX1 (BioGRID) [PMID 35831314]; DDX17 (BioGRID) [PMID 35831314]; DECR1 (IntAct/BioGRID) [PMID 28514442, 33961781]; DLST (IntAct/BioGRID) [PMID 29128334].
CHMP2A interacts with DOCK8 (IntAct/BioGRID) [PMID 25416956]; E2F4 (IntAct/BioGRID) [PMID 21988832, 35253629]; EIF2B5 (IntAct/BioGRID/HPRD) [PMID 16730941]; EIF4EBP1 (BioGRID) [PMID 26344197]; ERLIN1 (BioGRID) [PMID 22939629]; FAHD2B (BioGRID) [PMID 33961781]; FKBP5 (BioGRID) [PMID 35831314]; HNRNPA3 (BioGRID) [PMID 26344197, 35831314]; HNRNPDL (IntAct/BioGRID) [PMID 30021884]; HTT (IntAct) [PMID 32814053]; ITGA4 (BioGRID) [PMID 22623428]; MEOX2 (BioGRID) [PMID 33961781]; MILR1 (BioGRID) [PMID 33961781]; MITD1 (IntAct/BioGRID/HPRD) [PMID 16730941, 32296183]; MRPS18C (BioGRID) [PMID 33961781]; MSI2 (BioGRID) [PMID 35831314]; MYC (BioGRID) [PMID 35013218]; MYO1B (BioGRID) [PMID 35271311]; NHLRC2 (BioGRID) [PMID 31594818]; NOL4 (IntAct/BioGRID/HPRD) [PMID 16730941]; OSTF1 (IntAct/BioGRID) [PMID 28514442, 33961781]; PARVA (BioGRID) [PMID 26344197]; PCBD1 (IntAct) [PMID 20195357]; PDE2A (BioGRID) [PMID 33087821]; PITRM1 (BioGRID) [PMID 35831314].
CHMP2A interacts with POP4 (BioGRID) [PMID 33961781]; PPP1CA (BioGRID) [PMID 22939629]; RAB11A (IntAct) [PMID 16730941]; RAB2A (IntAct/BioGRID) [PMID 26496610]; RAB5C (IntAct/BioGRID) [PMID 26496610]; RAB7A (IntAct/BioGRID) [PMID 26496610]; RAF1 (BioGRID) [PMID 36244648]; RANBP2 (BioGRID) [PMID 22939629]; RBPJ (BioGRID) [PMID 36129980]; RRBP1 (BioGRID) [PMID 22939629]; RYBP (IntAct) [PMID 34316702]; SH2D4A (BioGRID) [PMID 35831314]; SH3KBP1 (BioGRID) [PMID 25005938]; SIX2 (IntAct/BioGRID) [PMID 28514442, 33961781]; SMAD4 (BioGRID) [PMID 33961781]; SMARCA2 (BioGRID) [PMID 31753913]; SNAP23 (IntAct/BioGRID) [PMID 28514442, 33961781]; SNX32 (BioGRID) [PMID 33961781]; SPAST (IntAct/BioGRID) [PMID 28514442]; STAMBP (IntAct/BioGRID) [PMID 16730941, 16760479, 17159328, 28514442, 33961781]; SUGT1 (BioGRID) [PMID 35831314]; TARDBP (BioGRID) [PMID 29715546]; TBK1 (BioGRID) [PMID 37506885]; TFG (IntAct/BioGRID) [PMID 26496610]; TGFB3 (IntAct/BioGRID) [PMID 21988832].
CHMP2A interacts with THOP1 (BioGRID) [PMID 35831314]; TNPO3 (IntAct) [PMID 16730941]; TOMM70 (IntAct) [PMID 32353859, 32511329, 33060197]; TRIM35 (IntAct/BioGRID) [PMID 28514442, 33961781]; TRIM67 (BioGRID) [PMID 36215168]; TRPC4AP (IntAct) [PMID 16730941]; TTC19 (IntAct) [PMID 16730941]; TUFM (BioGRID) [PMID 35831314]; TXNL4A (BioGRID) [PMID 35271311]; UBC (IntAct) [PMID 26496610]; UFD1 (BioGRID) [PMID 26040713]; UNC45A (BioGRID) [PMID 33961781]; USP15 (BioGRID) [PMID 33378683]; USP54 (IntAct/BioGRID) [PMID 19302785]; USP8 (IntAct/BioGRID) [PMID 19302785]; VCAM1 (IntAct) [PMID 22623428]; VPS4A (BIND/IntAct/BioGRID/HPRD) [PMID 14505570, 16730941, 35271311]; VPS4B (BIND/BioGRID/HPRD) [PMID 14505570, 15173323]; VTA1 (IntAct/BioGRID) [PMID 21543490, 28514442, 33961781]; XPO1 (BioGRID) [PMID 26673895]; ZBTB2 (BioGRID) [PMID 33961781].
CHMP2A is in a complex with CHMP1A (IntAct/CORUM) [PMID 14519844, 14681455, 24034610, 24456136, 25150593, 26775243]; CHMP1B (IntAct/CORUM) [PMID 14519844, 14681455, 24034610, 24456136, 25150593, 26775243]; CHMP2B (IntAct/CORUM) [PMID 14519844, 14681455, 24034610, 24456136, 25150593, 26775243]; CHMP3 (IntAct/CORUM) [PMID 14519844, 14681455, 24034610, 24456136, 25150593, 26775243]; CHMP4A (IntAct/CORUM) [PMID 14519844, 14681455, 24034610, 24456136, 25150593, 26775243]; CHMP4B (IntAct/CORUM) [PMID 14519844, 14681455, 24034610, 24456136, 25150593, 26775243]; CHMP4C (IntAct/CORUM) [PMID 14519844, 14681455, 24034610, 24456136, 25150593, 26775243]; CHMP5 (IntAct/CORUM) [PMID 14519844, 14681455, 24034610, 24456136, 25150593, 26775243]; CHMP6 (IntAct/CORUM) [PMID 14519844, 14681455, 24034610, 24456136, 25150593, 26775243]; CHMP7 (IntAct) [PMID 14681455, 24034610, 24456136, 25150593, 26775243].